Organism: Homo sapiens
Source: Harmonizome dataset HMDB Metabolites of Enzymes
Set type: metabolite
Association: protein-metabolite associations by manual literature curation
Measurement: association by literature curation

Genes (34):
- APOA1 (apolipoprotein A1)
- APOA4 (apolipoprotein A4)
- APOA5 (apolipoprotein A5)
- APOB (apolipoprotein B)
- APOC3 (apolipoprotein C3)
- APOE (apolipoprotein E)
- CD36 (CD36 molecule (CD36 blood group))
- CEL (carboxyl ester lipase)
- CES1 (carboxylesterase 1)
- CETP (cholesteryl ester transfer protein)
- CPT1A (carnitine palmitoyltransferase 1A)
- CPT1B (carnitine palmitoyltransferase 1B)
- CPT2 (carnitine palmitoyltransferase 2)
- DGAT1 (diacylglycerol O-acyltransferase 1)
- DGAT2 (diacylglycerol O-acyltransferase 2)
- LIPA (lipase A, lysosomal acid type)
- LIPC (lipase C, hepatic type)
- LIPE (lipase E, hormone sensitive type)
- LIPF (lipase F, gastric type)
- LIPG (lipase G, endothelial type)
- LPL (lipoprotein lipase)
- MGLL (monoglyceride lipase)
- MOGAT1 (monoacylglycerol O-acyltransferase 1)
- MOGAT2 (monoacylglycerol O-acyltransferase 2)
- MOGAT3 (monoacylglycerol O-acyltransferase 3)
- MTTP (microsomal triglyceride transfer protein)
- P4HB (prolyl 4-hydroxylase subunit beta)
- PLB1 (phospholipase B1)
- PNLIP (pancreatic lipase)
- PNLIPRP1 (pancreatic lipase related protein 1)
- PNLIPRP2 (pancreatic lipase related protein 2 (gene/pseudogene))
- PNPLA3 (patatin like domain 3, 1-acylglycerol-3-phosphate O-acyltransferase)
- PNPLA4 (patatin like domain 4, phospholipase and triacylglycerol lipase)
- SLC27A1 (solute carrier family 27 member 1)

Set: TG(16:0/18:4(6Z,9Z,12Z,15Z)/18:4(6Z,9Z,12Z,15Z))
Link: http://www.hmdb.ca/metabolites/HMDB44523
